Organism: Homo sapiens
Source: Rat Genome Database disease ontology annotations
Evidence codes: IEP expression pattern

Genes annotated directly (2):
- NEFH (neurofilament heavy chain): treatment, IEP PMID:31313506
- NEFL (neurofilament light chain): treatment, IEP PMID:31313506

Disease: Anti-N-Methyl-D-Aspartate Receptor Encephalitis
Disorder characterized by symptoms of CATATONIA; HYPOVENTILATION; DYSKINESIAS; ENCEPHALITIS; and SEIZURES followed by a reduced CONSCIOUSNESS. It is often followed by a viral-like prodrome. Many cases are self-limiting and respond well to IMMUNOMODULATORY THERAPIES against the NMDA RECEPTORS antibodies.
Identifier: DOID:9003034
Synonyms: Anti-NMDA Receptor Encephalitides; Anti NMDA Receptor Encephalitis; Anti-NMDAR Encephalitides; Anti NMDAR Encephalitis; Anti-N-Methyl-D-Aspartate Receptor Encephalitides; Non paraneoplastic Anti NMDA Receptor Encephalitis
Parent terms: is a autoimmune disease of the nervous system; is a Nervous System Paraneoplastic Syndromes; is a encephalitis
